Organism: Danio rerio
Source: Gene Ontology annotations
Aspect: biological process
Evidence codes: IMP mutant phenotype; ISS sequence or structural similarity

Genes annotated directly (3):
- gper1 (G protein-coupled estrogen receptor 1): involved in, IMP PMID:23583372
- lhx1a (LIM homeobox 1a): involved in, ISS
- cactin (cactin): involved in, IMP PMID:20348034

Further genes annotated to more specific terms (2):
rack1, tenm4

GO term: positive regulation of embryonic development
Any process that activates or increases the frequency, rate or extent of embryonic development.
Identifier: GO:0040019
Synonyms: up regulation of embryonic development; up-regulation of embryonic development; upregulation of embryonic development
Parent terms: is a regulation of embryonic development; is a positive regulation of developmental process; is a positive regulation of multicellular organismal process
Regulates: positively regulates embryo development
Child terms with annotated genes: positive regulation of gastrulation (3)
